Organism: Homo sapiens
Source: Harmonizome dataset InterPro Predicted Protein Domain Annotations
Set type: protein domain
Association: protein-protein domain associations by sequence similarity to domain signatures
Measurement: association by computational motif search

Genes (16):
- ITGAE (integrin subunit alpha E)
- ITGA7 (integrin subunit alpha 7)
- ITGA5 (integrin subunit alpha 5)
- ITGAD (integrin subunit alpha D)
- ITGAV (integrin subunit alpha V)
- ITGAX (integrin subunit alpha X)
- ITGA6 (integrin subunit alpha 6)
- ITGA4 (integrin subunit alpha 4)
- ITGAM (integrin subunit alpha M)
- ITGA8 (integrin subunit alpha 8)
- ITGA1 (integrin subunit alpha 1)
- ITGAL (integrin subunit alpha L)
- ITGA9 (integrin subunit alpha 9)
- ITGA2B (integrin subunit alpha 2b)
- ITGA2 (integrin subunit alpha 2)
- ITGA3 (integrin subunit alpha 3)

Gene set: Integrin alpha chain, C-terminal cytoplasmic region, conserved site
Link: https://www.ebi.ac.uk/interpro/entry/IPR018184
